# Seh1-associated complex

Organism: Xenopus laevis
Source: Gene Ontology annotations
Aspect: cellular component
Evidence codes: IEA electronic annotation

A GTPase-activating protein (GAP) complex that regulates TORC1 signaling by interacting with the Rag GTPase. In S. cerevisiae the complex contains Seh1p, Sec13p, Npr2p, Npr3p, Iml1p, Mtc5p, Rtc1p, and Sea4p.

Genes annotated directly (1):
- wdr59.L (WD repeat domain 59 L homeolog): part of, IEA

Further genes annotated to more specific terms (6):
sesn1.L castor2.L nprl3.L wdr24.L seh1l.S seh1l.L

Identifier: GO:0035859
Synonyms: GATOR complex; SEA complex
Parent terms: is a protein-containing complex
Child terms with annotated genes: GATOR2 complex (5); GATOR1 complex (1)
